Gene group: Diphthamide biosynthesis genes (DPH)
Species: Homo sapiens
Database: HGNC gene groups
Description: References: PMID:25352115.
Identifier: HGNC group 1808

Members (7):
DPH2, DPH1, DPH7, DPH3, DPH5, DNAJC24, DPH6
